Organism: Sus scrofa
Source: Gene Ontology annotations
Aspect: cellular component
Evidence codes: IEA electronic annotation

Genes annotated directly (3):
- PLCZ1 (phospholipase C zeta 1): located in, IEA
- HNRNPL (heterogeneous nuclear ribonucleoprotein L): located in, IEA
- HSF1 (heat shock transcription factor 1): located in, IEA

Further genes annotated to more specific terms (6):
- AKAP8 (A-kinase anchoring protein 8)
- RIF1 (replication timing regulatory factor 1)
- TET3 (tet methylcytosine dioxygenase 3)
- METTL23 (methyltransferase like 23)
- STPG4 (sperm-tail PG-rich repeat containing 4)
- SLC2A1 (solute carrier family 2 member 1)

GO term: pronucleus
The nucleus of either the ovum or the spermatozoon following fertilization. Thus, in the fertilized ovum, there are two pronuclei, one originating from the ovum, the other from the spermatozoon that brought about fertilization; they approach each other, but do not fuse until just before the first cleavage, when each pronucleus loses its membrane to release its contents.
Identifier: GO:0045120
Parent terms: is a nucleus
Child terms with annotated genes: female pronucleus (6); male pronucleus (4)
